Organism: Mus musculus
Source: miEAA, NPInter mature

microRNAs (1):
mmu-miR-96-5p

microRNA set: Epb4.1l3
